GO term: stamen filament development
Species: Arabidopsis thaliana
Database: Gene Ontology annotations
Description: The process whose specific outcome is the progression of the filament over time, from its formation to the mature structure. Filament is the stalk of a stamen.
Identifier: GO:0080086
Synonyms: filament development
Parent terms: is a developmental process involved in reproduction; is a plant gross anatomical part developmental process; part of stamen development
Aspect: biological process
Evidence codes: IBA biological aspect of ancestor; IDA direct assay; IEA electronic annotation; IGI genetic interaction; IMP mutant phenotype

Genes annotated directly (14):
- MYB57 (myb domain protein 57): acts upstream of or within, IGI with MYB21, MYB24 PMID:19325888
- LOX4 (PLAT/LH2 domain-containing lipoxygenase family protein): acts upstream of or within, IGI with LOX3 PMID:21052784 | involved in, IEA
- CLL1 (allergen-like protein): involved in, IGI with CHAL, CLL1, CLL2 PMID:36772858
- AT1G29430 (SAUR-like auxin-responsive protein family): involved in, IMP PMID:22507274
- CHAL (allergen-like protein): involved in, IGI with CHAL, CLL1, CLL2 PMID:36772858; IBA
- FHA2 (SMAD/FHA domain-containing protein): involved in, IMP PMID:23192389
- LOX3 (lipoxygenase 3): acts upstream of or within, IGI with LOX4 PMID:21052784 | involved in, IEA
- XTH28 (xyloglucan endotransglucosylase/hydrolase 28): acts upstream of or within, IMP PMID:19139039
- CLL2 (EPIDERMAL PATTERNING FACTOR-like protein): involved in, IGI with CHAL, CLL1, CLL2 PMID:36772858
- MYB24 (myb domain protein 24): acts upstream of or within, IGI with MYB57, MYB21 PMID:19325888 | involved in, IEA
- TCP15 (TCP family transcription factor): acts upstream of or within, IDA PMID:31988200
- IAA19 (indole-3-acetic acid inducible 19): acts upstream of or within, IMP PMID:19719484
- SAUR63 (SAUR-like auxin-responsive protein family): acts upstream of or within, IMP PMID:22507274
- MYB21 (myb domain protein 21): acts upstream of or within, IGI with MYB57, MYB24 PMID:19325888 | involved in, IEA
